Organism: Homo sapiens
Source: Harmonizome dataset HuGE Navigator Gene-Phenotype Associations
Set type: phenotype
Association: gene-phenotype associations by automated GWAS curation
Measurement: genetic association by text-mining

Genes (328):
ABCB1, ABHD16A, ACAA1, ACAD11, ADAM19, ADAM33, ADAP1, ALOX12, ALOX12B, ALOX15, ALOX15B, ALOX5, ALOX5AP, ALOXE3, APEX1, APOA2, AQP1, ATG9B, ATP12A, ATP2B1, ATP2C2, ATRX, AURKA, AURKB, BCL2,
BPI, BRCA1, C1D, C1QA, C1QB, C1QBP, C1QC, C1RL, C1S, C2, C3, C4BPA, C4BPB, C5, C5AR1, C6, C7, C8A, C8B, C8G, C9, CACNA1A, CACNA1C, CACNA1H, CACNA2D3,
CCDC26, CCL1, CCL11, CCL13, CCL18, CCL2, CCL20, CCL24, CCL26, CCL5, CCL7, CCL8, CCR1, CCR3, CCR4, CCR6, CCR7, CCR8, CCR9, CD14, CD180, CD209, CD46, CD55, CD93,
CDK4, CDKN2A, CDKN2B, CFB, CHEK2, CHI3L1, CHRNA3, CHRNA9, CLCA1, CLCA2, CNTNAP1, CORO1C, CRP, CTNNB1, CX3CR1, CXCL8, CXCR1, CXCR2, CYBA, CYP1A1, CYP21A2, DAB2, DAXX, DEF6, DEFA3,
DEFA4, DEFA5, DEFA6, DEFB1, DEFB118, DEFB119, DEFB126, DEFB127, DHX33, DLG5, DMBT1, EGF, EGFR, EME1, ERCC1, ERCC2, ERCC6, EXO1, F5, FCER1A, FCER1G, FCER2, FCGR2A, FCGRT, FGF2,
FLJ90680, FLT3, FOXJ2, GGCT, GLS, GNAS, GNB3, GPR108, GRIK4, GRIN2B, GRM1, GSTM1, GSTP1, GSTT1, H3-3A, HES7, HGF, HIF1A, HLA-A, HLA-B, HLA-C, HLA-DRB1, HRAS, HSPA6, ICAM1,
ICAM2, ICAM3, ICAM4, ICAM5, IDH1, IDH2, IL10, IL11RA, IL13, IL17C, IL4, IL4R, INSL3, IRAK2, IRAK3, IRAK4, ITGB2, ITPR3, JAK3, KCNA4, KCNB2, KCND2, KCNG3, KCNH1, KCNH5,
KCNJ15, KCNK1, KDR, KLK1, KLK15, KLK2, KLK4, KLK6, KLK7, KLKB1, KRAS, LBP, LMAN1, LPO, LRRC4B, LTBR, LY6G6D, LY96, MAL, MASP1, MASP2, MBL2, MBP, MDM2, MEFV,
MGMT, MIF, MLH1, MMP1, MMP2, MPO, MSH2, MSH6, MTHFR, MTR, MUC6, MUC7, MYD88, NAB2, NBN, NCF2, NCF4, NDUFS2, NEIL3, NFKB1, NFKBIA, NIPAL4, NMUR1, NOD1, NOD2,
NOS1, NOS2, NOS3, NUDT6, OR10J3, PDCD10, PDGFRA, PFKFB2, PHLDB1, PKD1L2, PTEN, PTGDR, PTGDR2, PTGS2, PTPRD, RAC1, RAC2, RAD51L3-RFFL, RAVER1, RECQL4, REN, RPS4XP13, RTEL1, RYR2, RYR3,
S100B, SCAF4, SCGB1A1, SCN1B, SCN3A, SCN3B, SCN5A, SCN9A, SCNN1A, SECTM1, SELE, SELP, SELPLG, SENP3, SERPINB2, SERPINB3, SERPINC1, SERPINE1, SERPING1, SERPINI1, SLC11A1, SLC12A5, SLC1A2, SLC2A11, SLC5A7,
SLC8A1, SLC9A1, SLC9A2, SLC9A4, SOCS1, SOCS2, SOCS3, SOCS4, SOD1, SOD2, SOD3, SSBP2, STAT1, STAT2, STAT3, STAT4, STAT5A, STAT5B, STAT6, STIM2, TCN2, TERT, TICAM1, TLR1, TLR10,
TLR2, TLR3, TLR4, TLR6, TLR9, TMCO6, TNFRSF18, TNFSF18, TNFSF9, TOLLIP, TP53, TRAM1, TRPM5, TRPV5, TSLP, TWF1, TWF2, TYK2, UGT1A1, VCAM1, VEGFA, WDHD1, WHR1, XDH, XRCC1,
XRCC3, ZNF76, ZP1

Gene set: Glioblastoma
